microRNA set: SAMSN1
Species: Homo sapiens
Database: miEAA, miRTarBase mature

microRNAs (3):
hsa-miR-124-3p hsa-miR-132-3p hsa-miR-7-5p
